GO term: single-stranded DNA 5'-3' DNA exonuclease activity
Species: Pseudomonas aeruginosa PAO1
Database: Gene Ontology annotations
Description: Catalysis of the sequential cleavage of nucleotides (such as mononucleotides or dinucleotides) from a free 5' terminus of a single-stranded DNA molecule.
Identifier: GO:0045145
Parent terms: is a single-stranded DNA exodeoxyribonuclease activity; is a 5'-3' DNA exonuclease activity
Aspect: molecular function
Evidence codes: IBA biological aspect of ancestor

Genes annotated directly (1):
- recJ (single-stranded-DNA-specific exonuclease RecJ): enables, IBA
